irak4
Homo sapiens, Harmonizome dataset GeneRIF Biological Term Annotations

interleukin-1 receptor-associated kinase 4. This gene encodes a kinase that activates NF-kappaB in both the Toll-like receptor (TLR) and T-cell receptor (TCR) signaling pathways. The protein is essential for most innate immune responses. Mutations in this gene result in IRAK4 deficiency and recurrent invasive pneumococcal disease. Multiple transcript variants encoding different isoforms have been found for this gene. [provided by RefSeq, Aug 2011] (NCBI Entrez Gene Database, 51135)

Set type: biological term
Association: gene-biological term associations from literature-supported statements describing functions of genes
Measurement: association by literature curation

Genes (26):
CD27 DCD GAK IKBKG IL1A IL1B IL1RAP IL6 IRAK1 IRAK2 IRAK4 MAL MAP3K7 MIR132 MIR212 MYD88 NCF1 NFKB1 NFKBIZ PELI2 TIRAP TLR2 TLR4 TNFAIP3 TRAF6
UNC93B1
